delayed rectifier potassium channel activity (GO:0005251)
Caenorhabditis elegans, WormEnrichr library Coexpression Predicted GO Molecular Function 2018

Set type: genes predicted for the term from their co-expression with genes already linked to it

Genes (200):
egl-21, mef-2, lgc-38, F10E7.9, mec-2, glr-5, shw-1, exp-2, nmr-1, sta-1, stn-1, lgc-41, slo-2, glc-3, cdkl-1, tom-1, mec-1, gbb-2, inx-1, gpa-2, che-7, saeg-1, mec-7, mec-4, lgc-30,
ptl-1, ccb-1, unc-18, exp-1, ser-3, ckk-1, shl-1, hif-1, flp-22, klp-4, snt-5, acr-15, lim-4, snt-3, acr-19, tyra-3, mod-1, klp-13, ser-4, lgc-55, arrd-17, ubc-21, sad-1, avr-14, acr-12,
dyn-1, dop-5, npr-1, flp-9, unc-2, cat-1, gpa-7, scd-2, dop-1, tmc-1, ncx-4, snt-4, syd-1, unc-7, dop-3, unc-9, unc-8, unc-36, unc-103, tyra-2, aex-6, gar-2, F43C9.2, sem-4, cha-1,
twk-17, jun-1, amt-3, dlk-1, marc-5, lgc-57, rab-3, klu-2, unc-13, kvs-2, clip-1, gar-3, glc-4, kin-2, unc-49, kcnl-2, egl-23, pdfr-1, kin-29, npr-28, ubc-17, unc-104, cka-2, rab-37, mgl-3,
snt-7, trp-1, trk-1, unc-25, cpna-4, ida-1, jnk-1, sbt-1, nac-3, Y42A5A.1, cpna-5, tbc-18, gpa-3, pde-1, lron-14, slo-1, flp-11, twnk-1, unc-43, unc-47, daf-38, capa-1, tig-2, unc-58, ser-2,
dop-2, daf-37, egl-47, gnrr-4, mec-3, unc-77, lgc-56, cdk-14, lgc-39, M03C11.1, lgc-31, kcnl-1, twk-43, npr-3, npr-27, lgc-37, dgk-1, lgc-58, aex-3, npr-16, dat-1, kcc-2, irk-1, aat-5, snt-1,
flp-18, lgc-46, kcnl-3, plc-1, tbc-16, mps-1, twk-29, pitp-1, H10E21.5, shk-1, des-2, F21D12.3, egl-2, cal-4, acc-4, kvs-3, cest-19, klu-1, abts-3, ser-7, kcnl-4, camt-1, tax-6, acr-2, glr-1,
kvs-1, lgc-4, unc-73, unc-80, gpa-14, flp-7, gar-1, pde-4, gbb-1, cho-1, tag-180, tbc-8, lev-1, cmk-1, ckr-2, flp-1, npr-18, seb-3, unc-14, tpa-1, trp-2, eat-4, unc-10, mec-17, gpcp-1
